Set: Papillary cystadenocarcinoma
Species: Homo sapiens
Database: Enrichr library Rare Diseases AutoRIF ARCHS4 Predictions
Set type: genes associated with a disease
Resource: https://amp.pharm.mssm.edu/geneshot/

Genes (200):
ABCC1, ABCD1, ABL1, ACIN1, ACTN4, ADAM15, AKT1, AKT1S1, ANAPC2, ANKRD52, ANXA11, AP3D1, APH1A, ARHGEF11, ARHGEF2, ATXN2L, ATXN7L3, B4GALT5, BAG6, BCL3, BLTP2, CALR, CANT1, CAPN1, CAPN15,
CAPNS1, CARM1, CCAR2, CCDC71, CDC42BPB, CENPB, CHERP, CHMP4B, CHPF2, CLCN7, CLPTM1, CLUH, CMTR1, CNOT12, CNOT3, CORO1B, DCAF15, DHX37, DLST, DNM2, DOT1L, DVL3, EHD1, EIF3B, EIF4G1,
EIF4H, ELF4, ERF, FAM120A, FBRS, FBXL19, FLII, FLNA, FOSL2, FURIN, GAA, GAK, GANAB, GATAD2A, GCN1, GIPC1, GNB2, GPR107, GRINA, GRN, HCFC1, HDGF, HDLBP, HIRA, HMGXB3,
HNRNPL, HNRNPUL1, HNRNPUL2-BSCL2, HUWE1, IER3, INCENP, INF2, INPPL1, INTS1, IRAK1, ISY1-RAB43, ITPKC, KDM5C, KHNYN, KHSRP, KLF16, LAMP1, LASP1, LMNB2, LONP1, LRP10, LRRC59, MAFG, MAFK, MAPKAPK2,
MGAT1, MGAT4B, MINK1, MLEC, MOGS, MYH9, MYO1C, MYO9B, NACC1, NCOR2, NDST1, NECTIN2, NELFB, NFE2L1, NFKB2, NIBAN2, NOP9, NPLOC4, NUCB1, OGFR, P4HB, PACSIN2, PCNX3, PES1, PHRF1,
PIEZO1, PIM3, PKM, PLCB3, PLEKHM2, PLXNB2, PNPLA6, PPIF, PPP6R1, PRKCSH, PRPF19, PRPF8, PRRC2A, PSMD3, PTBP1, PTPA, PTPN1, RAB1B, RAB35, RAB5C, RAD23B, RAVER1, REXO1, RPS6KA4, RRBP1,
SART1, SBNO2, SCAF1, SCRIB, SDF4, SEC16A, SEC61A1, SENP3, SEPTIN9, SLC38A10, SLC39A7, SLC4A2, SMARCD2, SMG5, SND1, SPSB1, SRC, ST14, STRN4, SUPT6H, SURF4, SYMPK, SZRD1, TAOK2, TBC1D9B,
TFE3, TICAM1, TJP2, TMBIM1, TMEM214, TMEM259, TMEM63B, TNIP1, TPD52L2, TRAF7, TRIM25, TRIM28, TRIP10, U2AF2, UBE2Z, UBTF, UPF1, WDR1, XAB2, YKT6, ZC3H12A, ZC3H7B, ZDHHC5, ZNF598, ZNF865
